GO term: tRNA (guanine(46)-N7)-methyltransferase activity
Species: Homo sapiens
Database: Gene Ontology annotations
Description: Catalysis of the reaction: guanosine46 in tRNA + S-adenosyl-L-methionine = N7-methylguanosine46 in tRNA + S-adenosyl-L-homocysteine.
Identifier: GO:0008176
Synonyms: tRNA (guanine(46)-N7-)-methyltransferase activity; tRNA (guanosine(46)-N(7))-methyltransferase activity; tRNA (guanosine(46)-N7)-methyltransferase activity; tRNA (guanosine(46)-N7-)-methyltransferase activity
Parent terms: is a tRNA (guanine) methyltransferase activity
Aspect: molecular function
Evidence codes: EXP inferred from experiment; IBA biological aspect of ancestor; IDA direct assay; IEA electronic annotation

Genes annotated directly (1):
- METTL1 (methyltransferase 1, tRNA methylguanosine): enables, IDA PMID:12403464; IDA PMID:15861136; EXP PMID:34352206; EXP PMID:34352207; 5 more

Complexes and other annotated entities (1):
- METTL1 (methyltransferase 1, tRNA methylguanosine): enables, IDA PMID:12403464; IDA PMID:15861136; EXP PMID:34352206; EXP PMID:34352207; 5 more
